Organism: Mus musculus
Source: MouseCyc, ConsensusPathDB

Genes (14):
- Gale (galactose-4-epimerase, UDP)
- Galk1 (galactokinase 1)
- Galk2 (galactokinase 2)
- Galt (galactose-1-phosphate uridyl transferase)
- Gfus (GDP-L-fucose synthase)
- Gmds (GDP-mannose 4, 6-dehydratase)
- Gmppa (GDP-mannose pyrophosphorylase A)
- Gmppb (GDP-mannose pyrophosphorylase B)
- Gpi1 (glucose-6-phosphate isomerase 1)
- Mpi (mannose phosphate isomerase)
- Pmm1 (phosphomannomutase 1)
- Pmm2 (phosphomannomutase 2)
- Ugdh (UDP-glucose dehydrogenase)
- Ugp2 (UDP-glucose pyrophosphorylase 2)

Pathway: colanic acid building blocks biosynthesis
